Organism: Caenorhabditis elegans
Source: WormBase phenotype annotations

Genes whose perturbation gives this phenotype (102):
- inx-8 (Innexin-8): (RNAi) WBPaper00030830
- phb-2 (Mitochondrial prohibitin complex protein 2): (RNAi) WBPaper00035277
- F21D5.6 (Ribonuclease H2 subunit B wHTH domain-containing protein): (RNAi) WBPaper00030830
- pxmp-4 (Peroxisomal membrane protein 4): (RNAi) WBPaper00040988
- mfsd-8.3 (MFS domain-containing protein;Major facilitator superfamily (MFS) profile domain-containing protein): (RNAi) WBPaper00030830
- mrpl-12 (Mitochondrial Ribosomal Protein, Large): (RNAi) WBPaper00030830
- ndub-6 (NADH dehydrogenase): (RNAi) WBPaper00030830
- Y39A3CL.4 (TLDc domain-containing protein): (RNAi) WBPaper00030830
- inx-9 (Innexin): (RNAi) WBPaper00030830
- prx-13 (Peroxisomal membrane protein PEX13): (RNAi) WBPaper00040988
- mrpl-1 (39S ribosomal protein L1, mitochondrial): (RNAi) WBPaper00030830
- linc-161 (ncRNA): (RNAi) WBPaper00040988
- C42C1.3 (Ovule protein): (RNAi) WBPaper00030830
- prx-11 (Peroxisomal biogenesis factor 11): (RNAi) WBPaper00040988
- T05A1.5 (Major facilitator superfamily (MFS) profile domain-containing protein): (RNAi) WBPaper00030830
- T28D6.4 (Nephrocystin 3-like N-terminal domain-containing protein): (RNAi) WBPaper00030830
- spe-26 (Spermatocyte protein spe-26): (RNAi) WBPaper00030830
- cox-6A (Cytochrome c oxidase subunit 6A, mitochondrial): (RNAi) WBPaper00030830
- Y57G11C.1147 (Protein BRICK1): (RNAi) WBPaper00030830
- nuo-3 (NADH dehydrogenase): (RNAi) WBPaper00030830
- nduf-2.2 (Complex I-49kD): (RNAi) WBPaper00030830
- K07H8.8 (sulfotransferase family protein): (RNAi) WBPaper00030830
- pat-4 (Integrin-linked protein kinase homolog pat-4): (RNAi) WBPaper00030830
- Y45F10D.7 (Small-subunit processome Utp21 domain-containing protein): (RNAi) WBPaper00030830
- sgk-1 (Serine/threonine-protein kinase sgk-1): (RNAi) WBPaper00031617
- F42A6.1 (G_PROTEIN_RECEP_F1_2 domain-containing protein): (RNAi) WBPaper00030830
- nduc-2 (NADH dehydrogenase): (RNAi) WBPaper00030830
- cox-6B (Cytochrome oxidase c subunit VIb): (RNAi) WBPaper00030830
- F28D1.13 (ncRNA): (RNAi) WBPaper00030830
- spl-1 (Sphingosine-1-phosphate lyase): (RNAi) WBPaper00034757
- akt-1 (Serine/threonine-protein kinase akt-1): (RNAi) WBPaper00031617
- C47E12.2 (ADP/ATP translocase): (RNAi) WBPaper00030830
- glct-6 (Galactosylgalactosylxylosylprotein 3-beta-glucuronosyltransferase): (RNAi) WBPaper00030830
- yars-2 (Tyrosine--tRNA ligase): (RNAi) WBPaper00030830
- qars-1 (glutamine--tRNA ligase;putative glutamine--tRNA ligase): (RNAi) WBPaper00030830
- mrpl-46 (Large ribosomal subunit protein mL46): (RNAi) WBPaper00030830
- nsun-5 (26S rRNA (cytosine-C(5))-methyltransferase nsun-5): (allele) WBPaper00046466; (RNAi) WBPaper00046466
- ral-1 (small monomeric GTPase): (RNAi) WBPaper00030830
- daf-11 (Receptor-type guanylate cyclase daf-11;guanylate cyclase): (allele) WBPaper00033456
- nduf-9 (NADH dehydrogenase): (RNAi) WBPaper00030830
- Y55H10A.2 (G-protein coupled receptors family 1 profile domain-containing protein): (RNAi) WBPaper00030830
- Y82E9BR.22 (ATP synthase subunit epsilon): (RNAi) WBPaper00030830
- mars-1 (Methionine--tRNA ligase, cytoplasmic;tRNA-binding domain-containing protein): (RNAi) WBPaper00030830
- Y82E9BR.14 (Glycolipid transfer protein domain-containing protein): (RNAi) WBPaper00030830
- mir-1833 (ncRNA): (RNAi) WBPaper00030830
- Y53G8AL.3 (CUB domain-containing protein): (RNAi) WBPaper00030830
- ndus-8 (putative NADH dehydrogenase): (RNAi) WBPaper00030830
- sel-12 (Presenilin sel-12): (allele) WBPaper00005802
- daf-2 (Insulin-like receptor subunit beta;Protein kinase domain-containing protein;receptor protein-tyrosine kinase): (allele) WBPaper00035277; (RNAi) WBPaper00005488; (RNAi) WBPaper00030830
- dld-1 (Dihydrolipoyl dehydrogenase, mitochondrial): (RNAi) WBPaper00030830
- Y71H2AM.20 (Serine/threonine-protein phosphatase 2A activator): (RNAi) WBPaper00030830
- adsl-1 (Adenylosuccinate lyase): (RNAi) WBPaper00034757
- tsr-2 (Pre-rRNA-processing protein TSR2 homolog): (RNAi) WBPaper00030830
- aat-8 (Amino acid transporter): (RNAi) WBPaper00030830
- T28A8.6 (SPK domain-containing protein): (RNAi) WBPaper00030830
- aass-1 (Saccharopine dehydrogenase): (RNAi) WBPaper00030830
- asps-1 (TUG ubiquitin-like domain-containing protein): (allele) WBPaper00040582
- tes-1 (uncharacterized protein): (RNAi) WBPaper00030830
- asm-3 (Putative sphingomyelin phosphodiesterase asm-3;Sphingomyelin phosphodiesterase): (RNAi) WBPaper00030830
- trx-2 (Thioredoxin;putative thioredoxin-2): (allele) WBPaper00040582
- mrps-9 (Small ribosomal subunit protein uS9m): (RNAi) WBPaper00030830
- F21D5.5 (uncharacterized protein): (RNAi) WBPaper00030830
- grl-19 (Ground-like domain-containing protein): (RNAi) WBPaper00030830
- acy-3 (adenylate cyclase): (RNAi) WBPaper00048623
- akt-2 (Serine/threonine-protein kinase akt-2): (RNAi) WBPaper00031617
- cyp-33E2 (CYtochrome P450 family): (RNAi) WBPaper00030830
- rps-5 (Small ribosomal subunit protein uS7): (RNAi) WBPaper00030830
- acdh-13 (Acyl-CoA dehydrogenase family member 9, mitochondrial): (RNAi) WBPaper00030830
- gldi-9 (Actin interacting protein 3-like C-terminal domain-containing protein): (RNAi) WBPaper00030830
- phb-1 (Mitochondrial prohibitin complex protein 1): (RNAi) WBPaper00035277
- tufm-1 (Elongation factor Tu, mitochondrial): (RNAi) WBPaper00030830
- Y69A2AR.19 (Protein-tyrosine-phosphatase): (RNAi) WBPaper00030830
- ints-6 (VWFA domain-containing protein): (RNAi) WBPaper00032903
- wdr-5.1 (WD repeat-containing protein wdr-5.1): (RNAi) WBPaper00034757
- F56D5.5 (Coiled-coil domain-containing protein 69): (RNAi) WBPaper00030830
- W03G1.5 (PB1 domain-containing protein): (RNAi) WBPaper00030830
- eif-2Bdelta (Translation initiation factor eIF2B subunit delta): (RNAi) WBPaper00032136
- cyc-2.1 (Cytochrome c 2.1): (RNAi) WBPaper00030830
- rgs-2 (RGS domain-containing protein;Regulator of G-protein signaling rgs-2): (RNAi) WBPaper00054178
- R10H10.7 (TTI1 C-terminal TPR domain-containing protein): (RNAi) WBPaper00030830
- ndua-5 (putative NADH dehydrogenase): (RNAi) WBPaper00030830
- ogdh-1 (2-oxoglutarate dehydrogenase, mitochondrial;oxoglutarate dehydrogenase (succinyl-transferring)): (RNAi) WBPaper00030830
- rps-23 (Small ribosomal subunit protein uS12): (RNAi) WBPaper00030830
- K12H4.5 (uncharacterized protein): (RNAi) WBPaper00030830
- mrps-33 (Small ribosomal subunit protein mS33): (RNAi) WBPaper00030830
- hcf-1 (Host cell factor homolog hcf-1): (allele) WBPaper00032232
- age-1 (Phosphatidylinositol 3-kinase age-1): (allele) WBPaper00032232
- ttr-5 (Transthyretin-like protein 5): (RNAi) WBPaper00030830
- nuo-4 (Deoxynucleoside kinase domain-containing protein;NADH dehydrogenase): (RNAi) WBPaper00030830
- ant-1.1 (ADP/ATP translocase): (RNAi) WBPaper00030830
- acs-5 (Long-chain-fatty-acid--CoA ligase): (RNAi) WBPaper00030830
- skpo-3 (peroxidase): (RNAi) WBPaper00040988
- prx-5 (TPR_REGION domain-containing protein): (RNAi) WBPaper00040988
- egl-18 (Putative transcription factor egl-18): (RNAi) WBPaper00032062
- epc-1 (Enhancer of polycomb-like protein): (RNAi) WBPaper00030830
- ent-1 (Equilibrative nucleoside transporter 3): (RNAi) WBPaper00034757
- Y53G8AR.8 (ATP synthase subunit s-like protein): (RNAi) WBPaper00030830
- K07H8.5 (uncharacterized protein): (RNAi) WBPaper00030830
- F13B6.1 (Peptidase A1 domain-containing protein): (RNAi) WBPaper00030830
- cox-6C (Mitochondrial cytochrome c oxidase subunit VIc/VIIs domain-containing protein): (RNAi) WBPaper00030830
- elt-6 (Transcription factor elt-6): (RNAi) WBPaper00030830
- Y71H2AM.1 (N(6)-L-threonylcarbamoyladenine synthase): (RNAi) WBPaper00030830

Phenotype: paraquat resistant
Animals fail to respond to the concentration of paraquat that elicits a response in control animals. Alternatively, animals require increased concentration or longer exposure to this compound to elicit the response compared to control animals.
Identifier: WBPhenotype:0000461
Parent terms: is a paraquat response variant; is a chemical resistant
